BICRA (BRD4 interacting chromatin remodeling complex associated protein) (part 1 of 3)
Homo sapiens, GTRD 20.06

Method: at least one ChIP-seq meta-cluster of the factor in the promoter, -1000 to +100 bp from the transcription start site

Bound genes (9348):
A1BG A2M-AS1 AAAS AADAT AAGAB AAK1 AAMDC AANAT AAR2 AARS1 AARS2 AARSD1 AASDH AATBC ABCA11P ABCA15P ABCA17P ABCA2 ABCA3 ABCA4 ABCA6 ABCA7 ABCB10 ABCB6 ABCB9
ABCC1 ABCC12 ABCC3 ABCD1 ABCD4 ABCF3 ABCG1 ABHD12 ABHD13 ABHD14A ABHD14A-ACY1 ABHD14B ABHD15 ABHD16A ABHD2 ABHD6 ABI2 ABITRAM ABL1 ABLIM3 ABR ABRAXAS1 ABRAXAS2 ABT1 ABTB1
AC000035.1 AC001226.1 AC002091.1 AC002310.2 AC002456.1 AC002470.1 AC002480.2 AC003092.1 AC003101.2 AC003991.1 AC004156.1 AC004691.1 AC004771.3 AC004771.4 AC004825.2 AC004854.2 AC004908.2 AC005162.2 AC005224.1 AC005229.4 AC005256.1 AC005280.1 AC005332.4 AC005342.1 AC005355.1
AC005523.1 AC005614.1 AC005632.3 AC005696.1 AC005736.2 AC005759.1 AC005786.2 AC005920.1 AC005972.1 AC005972.3 AC006157.1 AC006483.2 AC007100.1 AC007834.1 AC007881.2 AC007881.3 AC007922.1 AC007950.2 AC008115.1 AC008147.1 AC008438.2 AC008443.4 AC008522.1 AC008572.1 AC008608.2
AC008622.2 AC008686.1 AC008734.2 AC008735.2 AC008738.1 AC008764.6 AC008764.7 AC008875.1 AC008897.2 AC009063.3 AC009093.2 AC009093.4 AC009093.6 AC009126.1 AC009133.2 AC009133.4 AC009309.1 AC009403.2 AC009509.2 AC009570.1 AC009720.1 AC009779.5 AC009902.3 AC009961.1 AC010198.1
AC010201.1 AC010271.2 AC010319.3 AC010319.5 AC010327.5 AC010504.1 AC010737.1 AC010761.2 AC010761.5 AC010761.6 AC010894.3 AC010997.3 AC011352.1 AC011352.3 AC011374.1 AC011445.2 AC011481.1 AC011498.1 AC011815.1 AC012150.1 AC012150.2 AC012313.7 AC012313.9 AC012358.3 AC012615.1
AC013565.3 AC015726.2 AC015795.1 AC015802.4 AC015802.5 AC015813.1 AC015849.2 AC015912.3 AC015967.1 AC016738.1 AC016773.1 AC016831.1 AC016876.3 AC017083.1 AC017104.1 AC018521.3 AC018761.2 AC018926.2 AC020765.2 AC020905.1 AC020922.4 AC020978.5 AC021016.3 AC021242.3 AC021422.1
AC021594.1 AC021594.2 AC022098.2 AC022098.4 AC022146.2 AC022182.1 AC022509.4 AC022706.1 AC022784.3 AC024575.1 AC026191.1 AC026202.2 AC026691.1 AC026726.1 AC026803.2 AC027031.2 AC027796.1 AC027801.3 AC034102.3 AC034102.6 AC048341.2 AC051619.8 AC051649.1 AC064807.3 AC068189.1
AC068196.1 AC068205.2 AC068234.3 AC068389.2 AC068418.1 AC068831.6 AC068987.2 AC069148.1 AC073046.1 AC073263.2 AC073283.2 AC073314.1 AC073508.3 AC073657.1 AC073957.1 AC074032.1 AC074286.1 AC074327.1 AC078846.1 AC078909.1 AC079171.1 AC079174.1 AC079305.1 AC079305.3 AC079313.2
AC079414.3 AC080129.1 AC083843.2 AC083880.1 AC084018.2 AC084036.1 AC084082.1 AC084346.1 AC084871.1 AC087239.1 AC087257.1 AC087289.2 AC087392.5 AC087521.3 AC087749.2 AC090115.1 AC090360.1 AC090559.2 AC090607.5 AC090617.1 AC090791.1 AC090826.2 AC091045.1 AC091271.1 AC091564.2
AC091564.6 AC091820.2 AC092067.1 AC092068.2 AC092143.2 AC092431.1 AC092435.1 AC092720.1 AC092807.2 AC092807.3 AC092944.1 AC093249.2 AC093424.1 AC093503.1 AC093512.1 AC093702.1 AC093904.1 AC096920.1 AC098614.1 AC098934.4 AC099508.1 AC099524.1 AC099541.1 AC099681.2 AC100791.1
AC100793.2 AC100830.2 AC100835.1 AC103724.3 AC104123.1 AC104129.1 AC104662.2 AC104695.4 AC105105.1 AC105206.1 AC106028.2 AC106799.1 AC106874.1 AC108134.2 AC108136.1 AC108142.1 AC108751.4 AC108868.2 AC110058.1 AC110285.6 AC110769.2 AC112187.3 AC112220.2 AC112721.2 AC114488.3
AC114730.1 AC116021.1 AC116025.2 AC116351.2 AC117383.1 AC117498.1 AC118553.1 AC118755.1 AC120024.1 AC120498.9 AC121761.2 AC123595.2 AC123912.2 AC124276.1 AC125603.1 AC126763.1 AC126773.6 AC127002.2 AC127024.2 AC127459.1 AC129492.2 AC131235.3 AC132872.2 AC132872.3 AC133065.1
AC133550.3 AC133552.5 AC134312.6 AC134772.1 AC135048.3 AC135050.5 AC137590.2 AC137834.2 AC138123.1 AC138207.4 AC138512.1 AC139149.1 AC139530.1 AC139887.1 AC142472.1 AC144450.1 AC145207.7 AC145285.2 AC145285.3 AC145285.6 AC211476.2 AC233992.3 AC239799.1 AC242426.2 AC242426.3
AC242842.1 AC243585.2 AC243960.1 AC243967.3 AC244453.2 AC245052.1 AC245140.2 AC245884.8 AC254633.1 ACAA1 ACACA ACAD10 ACAD8 ACAD9 ACADSB ACADVL ACAP2 ACAP3 ACBD4 ACBD5 ACCS ACHE ACLY ACO2 ACOT13
ACOT8 ACOX2 ACOX3 ACP1 ACP2 ACP3 ACRBP ACSF3 ACSL3 ACSL4 ACSM3 ACSS2 ACTB ACTG1 ACTL6A ACTMAP ACTN1 ACTN1-DT ACTN4 ACTR10 ACTR1B ACTR2 ACTR3 ACTR6 ACVR1
ACY1 ACYP2 AD000671.3 ADAM11 ADAM15 ADAM22 ADAM28 ADAMDEC1 ADAMTS10 ADAMTS17 ADAMTS6 ADAMTS7P4 ADAMTSL2 ADAMTSL5 ADAP1 ADAP2 ADAR ADARB1 ADAT1 ADAT2 ADAT3 ADCK5 ADCY7 ADD1 ADD2
ADD3 ADGRA2 ADGRB3 ADGRE2 ADGRE5 ADGRG1 ADGRG3 ADGRG5 ADGRL1 ADGRL1-AS1 ADGRV1 ADH5 ADHFE1 ADISSP ADNP ADNP2 ADORA2A ADPGK ADPGK-AS1 ADPRHL1 ADPRM ADPRS ADRA1B ADRA1D ADRA2B
ADRB1 ADRM1 ADSL ADSS2 AEBP1 AEBP2 AEN AF064860.1 AF111167.1 AF124730.1 AF213884.3 AFAP1 AFF1 AFF3 AFF4 AFF4-DT AFG1L AFG2A AGA AGAP1 AGAP2 AGAP2-AS1 AGAP3 AGBL5 AGER
AGFG1 AGK AGK-DT AGL AGO1 AGO2 AGPAT1 AGPAT2 AGPS AGPS-DT AGRN AGXT AHCTF1 AHCY AHCYL1 AHCYL2 AHI1 AHNAK AHRR AHSA2P AIF1 AIFM1 AIFM2 AIMP1 AIMP2
AIPL1 AJUBA AK2 AK3 AK4 AK5 AK6 AKAP1 AKAP1-DT AKAP10 AKAP13 AKAP3 AKAP7 AKAP8L AKIRIN1 AKIRIN2 AKNA AKNAD1 AKR1D1 AKR7A2 AKT1S1 AKT3 AL008635.1 AL008718.2 AL009181.1
AL021408.1 AL021878.2 AL022157.1 AL022313.2 AL023803.3 AL023806.1 AL023881.1 AL031432.3 AL031665.2 AL031733.2 AL033528.2 AL034428.1 AL034548.1 AL049597.2 AL049775.3 AL050338.1 AL050343.2 AL080276.2 AL117332.1 AL117378.2 AL118558.3 AL121672.1 AL121845.4 AL121985.1 AL132801.1
AL133396.2 AL135818.1 AL135905.1 AL136131.3 AL136301.1 AL136309.4 AL136361.1 AL137060.3 AL137071.1 AL137802.2 AL137856.1 AL138762.1 AL138899.1 AL138966.2 AL139161.1 AL139246.4 AL139246.5 AL139288.1 AL139384.2 AL139412.1 AL157400.3 AL157400.5 AL157813.1 AL158071.4 AL158151.3
AL158152.2 AL158832.1 AL160290.1 AL160291.1 AL161640.1 AL161668.1 AL161772.1 AL161937.1 AL162171.1 AL162231.2 AL162591.2 AL162595.2 AL353651.1 AL353708.3 AL353803.4 AL354813.1 AL354892.1 AL354919.2 AL355001.2 AL355303.1 AL355490.2 AL356488.2 AL356859.1 AL357140.2 AL358472.4
AL358473.1 AL358933.1 AL359182.1 AL359397.1 AL359636.1 AL359710.1 AL359878.1 AL359915.1 AL359979.1 AL360182.2 AL365436.2 AL390066.1 AL392046.1 AL442128.2 AL445190.1 AL445490.1 AL450468.2 AL450992.1 AL451085.1 AL512506.1 AL513314.1 AL513314.2 AL583722.2 AL589642.2 AL590714.1
AL590822.1 AL591222.1 AL592071.1 AL592295.4 AL596094.1 AL627171.1 AL645608.8 AL645941.1 AL662844.4 AL669970.2 AL731577.2 AL732314.6 AL807740.1 ALAD ALAS1 ALCAM ALDH1A2 ALDH1L2 ALDH2 ALDH3B1 ALDH5A1 ALDH7A1 ALDOA ALG1 ALG10
ALG10B ALG11 ALG13 ALG1L2 ALG1L9P ALG2 ALG3 ALG5 ALG8 ALG9 ALKBH2 ALKBH3 ALKBH3-AS1 ALKBH5 ALKBH7 ALOX12B ALOX5AP ALOXE3 ALPK2 ALPL AMANZI AMDHD1 AMDHD2 AMER1 AMFR
AMIGO2 AMMECR1 AMMECR1L AMN1 AMOTL1 AMOTL2 AMPD2 AMPD3 AMZ2 ANAPC13 ANAPC16 ANAPC2 ANAPC4 ANGPT1 ANGPTL2 ANGPTL6 ANK1 ANK2 ANK3 ANKAR ANKHD1 ANKHD1-DT ANKHD1-EIF4EBP3 ANKIB1 ANKLE2
ANKRA2 ANKRD1 ANKRD10 ANKRD11 ANKRD11-AS2 ANKRD12 ANKRD13A ANKRD13B ANKRD13C ANKRD13C-DT ANKRD13D ANKRD16 ANKRD17 ANKRD17-DT ANKRD18B ANKRD2 ANKRD20A5P ANKRD23 ANKRD24 ANKRD28 ANKRD31 ANKRD33B ANKRD36 ANKRD36B ANKRD39
ANKRD40 ANKRD42 ANKRD42-DT ANKRD44 ANKRD46 ANKRD52 ANKRD53 ANKRD54 ANKRD6 ANKRD63 ANKS6 ANO6 ANO8 ANP32A ANP32B ANP32E ANPEP ANTXR1 ANTXR2 ANXA11 ANXA2 ANXA2R ANXA2R-AS1 ANXA4 ANXA5
AOAH AOC2 AOPEP AOX2P AP000757.2 AP000769.2 AP000781.1 AP000808.1 AP000936.1 AP000944.1 AP001046.1 AP001107.3 AP001107.5 AP001160.3 AP001178.1 AP001189.5 AP001267.1 AP001267.2 AP001269.4 AP001363.2 AP001432.1 AP001437.1 AP002358.1 AP002478.2 AP002892.2
AP003031.1 AP003068.1 AP003119.3 AP003174.1 AP003354.2 AP003419.2 AP003419.3 AP003476.1 AP003555.1 AP004609.3 AP005137.2 AP005329.3 AP1G1 AP1G2 AP1S1 AP2A1 AP2A2 AP2B1 AP2S1 AP3B1 AP3B2 AP3D1 AP3M1 AP3M2 AP3S1
AP4B1 AP4E1 AP4M1 AP5M1 AP5S1 AP5Z1 APBA1 APBB1IP APBB2 APC APC2 APEH APEX2 APH1A APH1B APLF APLP2 APMAP APOBEC3C APOBEC3D APOBR APOC2 APOL2 APOLD1 APOO
APP APP-DT APPL2 APRT APTX AQP6 AQP7 AQR ARAP2 ARAP3 ARB2A ARCN1 ARF6 ARFGAP2 ARFGEF1 ARFGEF1-DT ARFGEF2 ARFGEF3 ARFIP1 ARFRP1 ARG2 ARHGAP1 ARHGAP12 ARHGAP15 ARHGAP19
ARHGAP21 ARHGAP22 ARHGAP24 ARHGAP25 ARHGAP26 ARHGAP27 ARHGAP28 ARHGAP31 ARHGAP31-AS1 ARHGAP32 ARHGAP4 ARHGAP40 ARHGAP45 ARHGDIA ARHGEF1 ARHGEF12 ARHGEF16 ARHGEF17 ARHGEF2 ARHGEF2-AS2 ARHGEF28 ARHGEF3 ARHGEF37 ARHGEF39 ARHGEF6
ARHGEF7 ARID1A ARID1B ARID2 ARID3A ARID4B ARID5B ARIH1 ARIH2 ARK2N ARL1 ARL11 ARL14EP ARL14EPL ARL2 ARL2-SNX15 ARL2BP ARL4A ARL5A ARL5C ARL6IP1 ARL6IP5 ARL6IP6 ARL8B ARLNC1
ARMC1 ARMC10 ARMC12 ARMC5 ARMC6 ARMC7 ARMC8 ARMH3 ARNT ARNT2 ARPC1A ARPC3 ARPC4 ARPC4-TTLL3 ARPC5L ARPP19 ARRB1 ARRB2 ARRDC1 ARRDC2 ARRDC3 ARRDC3-AS1 ARRDC4 ARSA ARSG
ARSK ARTN ARV1 ASAH2B ASAP2 ASB1 ASB2 ASB6 ASB7 ASCC3 ASF1A ASF1B ASGR1 ASGR2 ASH2L ASIC1 ASNS ASNSD1 ASPSCR1 ASTL ASTN2 ASXL1 ATAD2 ATAD2B ATAD5
ATE1 ATF3 ATF4 ATF5 ATF6 ATF6-DT ATF7-NPFF ATF7IP ATF7IP2 ATG101 ATG12 ATG13 ATG14 ATG16L1 ATG16L2 ATG4B ATG4D ATG9B ATIC ATL1 ATL2 ATL3 ATM ATMIN ATN1
ATOH8 ATOSA ATOSB ATP10A ATP10B ATP10D ATP11A ATP11B ATP13A1 ATP13A2 ATP13A4 ATP1A1 ATP1A1-AS1 ATP1B3 ATP23 ATP2A2 ATP2A3 ATP2B1 ATP2B1-AS1 ATP2B4 ATP2C1 ATP5F1B ATP5MC2 ATP5MC3 ATP5MF
ATP5MF-PTCD1 ATP5MG ATP5MJ ATP5MK ATP5PD ATP5PDP1 ATP5PF ATP6AP1-DT ATP6V0A1 ATP6V0A2 ATP6V0CP3 ATP6V0D1 ATP6V0D1-DT ATP6V1B2 ATP6V1E2 ATP6V1G1 ATP6V1G2 ATP6V1G2-DDX39B ATP7A ATP7B ATP8B1-AS1 ATP8B2 ATP8B3 ATP8B4 ATP9B
ATR ATRN ATXN1 ATXN10 ATXN2 ATXN2-AS ATXN2L ATXN3 ATXN7 ATXN7L3 ATXN7L3-AS1 ATXN7L3B AUNIP AUP1 AURKA AURKAIP1 AUTS2 AVEN AVL9 AVPI1 AVPR2 AXIN1 AXIN2 AXL AZI2
AZIN1 AZU1 B3GALT4 B3GALT6 B3GALT9 B3GLCT B3GNT2 B3GNT5 B3GNT8 B4GALNT1 B4GALT4 B4GALT5 B4GALT7 B4GAT1 B4GAT1-DT B9D1 BAALC BACC1 BAG3 BAG6 BAHCC1 BAHD1 BAIAP2 BAIAP2-DT BAIAP2L1
BAMBI BANF1 BANK1 BANP BAP1 BARD1 BASP1 BATF3 BAX BAZ1A BAZ1B BAZ2A BBC3 BBIP1 BBS1 BBS12 BBS2 BBS5 BBX BCAM BCAN-AS2 BCAP31 BCAR1 BCAR3 BCAS2
BCAS4 BCAT1 BCCIP BCDIN3D BCDIN3D-AS1 BCKDHA BCKDK BCL11A BCL11B BCL2 BCL2A1 BCL2L1 BCL2L11 BCL2L13 BCL3 BCL6B BCL7C BCL9 BCL9L BCOR BCR BCRP8 BCYRN1 BDH1 BDH2
BDNF-AS BDP1 BECN1 BEGAIN BEND3 BEND6 BEST1 BFAR BFSP1 BHLHE22-AS1 BHLHE40 BHLHE40-AS1 BHLHE41 BICD1 BICD2 BICDL1 BICRA BICRAL BIK BIN1 BIN2 BIN3 BIRC2 BIRC3 BIRC5
BIRC6 BIVM BKGD BLM BLOC1S5 BLOC1S5-TXNDC5 BLOC1S6 BMF BMI1 BMP1 BMS1 BMS1P1 BMS1P4 BMS1P4-AGAP5 BNC2 BNIP1 BNIP2 BNIP3L BOD1 BOD1L1 BOLA1 BOLA3 BOLA3-DT BORCS5 BORCS8
BPGM BPHL BPI BPNT1 BPTF BRAP BRAT1 BRCA1 BRCA2 BRCC3 BRD10 BRD2 BRD3OS BRD4 BRD7 BRD9 BRD9P1 BRF2 BRINP2 BRINP3 BRINP3-DT BRIX1 BRPF1 BRPF3 BRSK1
BRSK2 BRWD1 BRWD3 BSCL2 BSDC1 BSG BTBD1 BTBD19 BTD BTF3 BTG2 BTG2-DT BTK BTN2A2 BTN2A3P BTNL12P BUB1B BUD13 BUD13-DT BUD31 BX255925.1 BX284668.6 BX323046.1 BYSL C10orf88
C10orf95-AS1 C11orf42 C11orf68 C12orf57 C12orf60 C12orf76 C14orf93 C15orf40 C15orf61 C15orf62 C16orf46 C16orf54 C16orf95-DT C17orf75 C18orf54 C19orf12 C19orf38 C19orf48P C19orf53 C1D C1orf105 C1orf122 C1orf220 C1orf52 C1orf53
C1QBP C1QTNF1 C1QTNF6 C1R C1RL C2 C20orf203 C21orf58 C2CD2L C2CD5 C2orf42 C2orf69 C2orf76 C3 C3orf49 C3orf86P C4orf33 C4orf36 C5AR1 C5orf24 C6orf47 C6orf52 C6orf62 C6orf89 C8G
C8orf33 C8orf76 C9 C9orf163 C9orf40 C9orf43 C9orf72 CA11 CA13 CA2 CAB39 CABIN1 CABLES1 CABLES2 CABP1 CACNA1A CACNA1G CACNA2D4 CACNB1 CACNB3 CACNB4 CACTIN CACTIN-AS1 CAD CADM1
CADPS2 CALB2 CALCB CALCOCO2 CALM1 CALM2 CALM3 CALR CAMK1 CAMK1D CAMK1G CAMK2D CAMK2G CAMKK1 CAMKMT CAMLG CAMSAP2 CAMTA2 CAP1 CAPG CAPN1 CAPN1-AS1 CAPN10 CAPN14 CAPN2
CAPN7 CAPNS1 CAPRIN2 CAPS2 CAPZA1 CAPZB CARD10 CARD19 CARHSP1 CARHSP1-DT CARM1 CARMIL1 CARMIL2 CARS1 CARS2 CASC11 CASC3 CASD1 CASK CASKIN2 CASP1 CASP10 CASP3 CASP4 CASP6
CASP7 CASP9 CAST CASTOR1 CASTOR3P CATSPER1 CATSPER2P1 CATSPERD CATSPERG CAV1 CBFA2T3 CBFB CBLL1 CBLN2 CBLN3 CBX2 CBX3 CBX3P2 CBX4 CBX5 CBX7 CBX8 CC2D2A CCAR2 CCBE1
CCDC102A CCDC102B CCDC106 CCDC107 CCDC110 CCDC117 CCDC12 CCDC122 CCDC124 CCDC13 CCDC137 CCDC140 CCDC142 CCDC144CP CCDC146 CCDC15 CCDC159 CCDC162P CCDC163 CCDC169 CCDC169-SOHLH2 CCDC171 CCDC194 CCDC25 CCDC3
CCDC33 CCDC38 CCDC42 CCDC57 CCDC59 CCDC6 CCDC61 CCDC63 CCDC7 CCDC77 CCDC80 CCDC83 CCDC85A CCDC85C CCDC88A CCDC88B CCDC88C CCDC92B CCDC97 CCDC9B CCL3 CCL3-AS1 CCL3L3 CCL5 CCM2
CCN1 CCN2 CCN5 CCNB1IP1 CCNC CCND1 CCND2 CCND3 CCNDBP1 CCNE2 CCNG1 CCNG2 CCNI CCNJ CCNJL CCNK CCNL1 CCNT2 CCPG1 CCR1 CCR2 CCR5 CCSAP CCT2 CCT4
CCT5 CCT6A CCT6B CCT7 CCZ1B CCZ1P1 CD101 CD101-AS1 CD109 CD151 CD163 CD163L1 CD164 CD180 CD22 CD274 CD276 CD2BP2 CD300LB CD300LG CD302 CD33 CD34 CD36 CD44
CD47 CD53 CD55 CD59 CD63 CD63-AS1 CD68 CD72 CD74 CD83 CD86 CD8A CD9 CD99 CDC14B CDC16 CDC23 CDC25C CDC26 CDC37 CDC37L1 CDC37L1-DT CDC40 CDC42 CDC42BPA
CDC42BPG CDC42EP1 CDC42EP2 CDC42EP4 CDC42SE1 CDC42SE2 CDC6 CDC7 CDC73 CDCA2 CDCA7 CDCP2 CDH24 CDH26 CDHR2 CDIP1 CDIPT CDIPTOSP CDK1 CDK12 CDK13 CDK14 CDK17 CDK19 CDK20
CDK2AP1 CDK2AP2 CDK3 CDK5RAP1 CDK5RAP3 CDK6 CDK6-AS1 CDK9 CDKL1 CDKL3 CDKL4 CDKN1A CDKN1B CDKN1C CDKN2AIP CDKN2C CDPF1 CDS2 CDT1 CDYL CDYL-AS1 CEACAM21 CEACAM7 CEBPA CEBPA-DT
CEBPB CEBPB-AS1 CEBPD CEBPG CEBPZ CECR2 CELF1 CELF2 CELSR3 CEMIP CEMIP2 CENPB CENPF CENPH CENPO CENPP CENPS CENPS-CORT CENPU CENPV CEP120 CEP128 CEP131 CEP135 CEP170
CEP250 CEP350 CEP44 CEP63 CEP70 CEP76 CEP83 CEP83-DT CEP85 CERCAM CERS5 CES1 CES2 CES3 CFAP107 CFAP126 CFAP184 CFAP20 CFAP206 CFAP251 CFAP276 CFAP52 CFAP54 CFAP65 CFAP68
CFAP74 CFAP97 CFD CFDP1 CFL1 CFL2 CFLAR CFLAR-AS1 CFP CGGBP1 CGN CGREF1 CGRRF1 CHAC1 CHAMP1 CHCHD10 CHCHD5 CHCHD7 CHCT1 CHD1L CHD2 CHD8 CHD9 CHEK1 CHEK2
CHERP CHFR CHGB CHI3L1 CHILL1 CHIT1 CHLSN CHML CHMP1B CHMP2A CHMP4B CHMP6 CHMP7 CHN2 CHPF CHRNA7 CHRNB1 CHRNE CHST11 CHST14 CHSY1 CHTF8 CIAO2B CIAO3 CIAPIN1
CIB2 CIC CIDEB CIDECP1 CIITA CILK1 CIMAP1C CIMIP5 CIP2A CIPC CIRBP CISD1 CISD3 CISH CISTR CIT CITED2 CITED4 CIZ1 CKAP2 CKAP2-DT CKB CKS2 CLASP1 CLASRP
CLCF1 CLCN4 CLDN1 CLDN16 CLDN4 CLDN6 CLEC11A CLEC16A CLEC2D CLEC4G CLEC4OP CLGN CLHC1 CLIC1 CLIC3 CLIC4 CLINT1 CLIP1 CLK2 CLK3 CLMB CLMN CLN3 CLN6 CLN8
CLN8-AS1 CLNS1A CLPB CLPTM1 CLPTM1L CLPX CLTA CLTB CLTC CLTCL1 CLU CLUH CLUL1 CLYBL CMAHP CMTM3 CMTM6 CNBD2 CNEP1R1 CNIH2 CNIH3 CNN2 CNN3 CNNM2 CNNM3
CNNM4 CNOT12 CNOT2 CNOT3 CNOT4 CNOT6L CNOT7 CNOT8 CNP CNPY2 CNPY4 CNR2 CNTD1 CNTRL COA1 COA3 COA4 COA5 COA6 COA6-AS1 COA7 COASY COCH COG1 COG3
COG4 COG5 COIL COL12A1 COL16A1 COL1A1 COL23A1 COL27A1 COL6A2 COL6A4P1 COL7A1 COL8A2 COMMD1 COMMD10 COMMD2 COMMD3 COMMD3-BMI1 COMMD6 COMMD7 COMT COMTD1 COP1 COPA COPB1 COPB2
COPB2-DT COPE COPS2 COPS3 COPS4 COPS5 COPS6 COPS7A COPS7B COPS9 COPZ1 COQ10A COQ2 COQ3 COQ4 COQ5 COQ8A COQ8B COQ9 CORO1A CORO1C CORO2B CORO6 COSMOC COTL1
COX10 COX10-DT COX14 COX16 COX18 COX19 COX20 COX6A1 COX6B2 COX6CP5 COX6CP7 COX7A2 COX7A2L COX7B COXFA4 COXFA4L3 CP CPA4 CPAMD8 CPB2-AS1 CPEB2 CPEB2-DT CPED1 CPM CPNE1
CPNE5 CPNE7 CPNE8 CPOX CPQ CPSF1 CPSF2 CPSF6 CPSF7 CPT2 CPVL CR559946.2 CRACD CRACR2A CRADD CRBN CRCP CREB3 CREB3L1 CREB3L2 CREB3L4 CREB5 CREBBP CREBL2 CREBRF
CREBZF CREG2 CRELD1 CREM CRHR1 CRIM1 CRIM1-DT CRK CRKL CRLF1 CRLF3 CRLS1 CROCCP2 CROCCP3 CRTAM CRTC3 CRYBG1 CRYL1 CRYZ CSAD CSDE1 CSE1L CSE1L-DT CSF1 CSF2
CSGALNACT2 CSGALNACT2-DT CSHL1 CSK CSMD3 CSNK1A1 CSNK1D CSNK1E CSNK1G1 CSNK2A1 CSPP1 CSRNP1 CST7 CSTA CSTB CSTF1 CSTPP1 CT62 CT75 CTBP1 CTBP1-DT CTBP2 CTC1 CTDNEP1 CTDSP1
CTDSP2 CTDSPL CTDSPL2 CTH CTHRC1 CTNNA1 CTNNB1 CTNNBIP1 CTNS CTPS1 CTSA CTSB CTSC CTSG CTSZ CTTN CTTNBP2 CUEDC1 CUEDC2 CUL1 CUL2 CUL3 CUL4A CUL4B CUL5
CUL7 CUL9 CUX1 CWC22 CWC25 CWC27 CWF19L1 CXCL2 CXCL8 CXCR3 CXCR4 CXorf58 CXXC1 CXXC5 CYB561 CYB561A3 CYB561D1 CYB5A CYB5D2 CYB5R4 CYBA CYBC1 CYC1 CYCS CYGB
CYLD CYP1A1 CYP1B1 CYP1B1-AS1 CYP20A1 CYP24A1 CYP2E1 CYP2W1 CYP4V2 CYP51A1 CYP51A1-AS1 CYREN CYRIB CYSLTR1 CYTH2 CYTH4 CZIB CZIB-DT D2HGDH DAB1 DAB2 DACH1 DAD1 DAGLA DAGLB
DALRD3 DANCR DAND5 DAP-DT DAP3 DAPK3 DARS1 DARS1-AS1 DAXX DAZAP1 DAZAP2 DBF4 DBF4B DBI DBIL5P DBNDD1 DBNDD2 DBNL DBP DCAF11 DCAF12 DCAF15 DCAF17 DCAF5 DCAF7
DCBLD1 DCBLD2 DCLRE1A DCLRE1B DCLRE1C DCP1A DCP1B DCPH1 DCTD DCTN4 DCTN6 DCTN6-DT DCTPP1 DCUN1D1 DCUN1D4 DCUN1D5 DCXR DCXR-DT DDAH1 DDAH2 DDB2 DDHD1 DDHD1-DT DDHD2 DDIAS
DDIT3 DDIT4 DDN DDOST DDX1 DDX11L10 DDX11L2 DDX11L5 DDX17 DDX18 DDX19A DDX19A-DT DDX19B DDX23 DDX24 DDX31 DDX3P2 DDX3X DDX43P3 DDX46 DDX47 DDX49 DDX50 DDX51 DDX55
DDX59 DDX59-AS1 DDX6 DDX60L DECR1 DECR2 DEDD DEF6 DEF8 DEFB1 DEK DENND10 DENND1C DENND2B DENND2D DENND3 DENND3-AS1 DENND4A DENND4B DENND4C DENND5B-AS1 DENND6A-DT DENND6B DENR DEPDC1B
DEPDC7 DERL2 DET1 DFFA DGAT1 DGAT2 DGAT2-DT DGAT2L7P DGKA DGKD DGKG DGKQ DGKZ DGLUCY DGUOK DHCR7 DHCR7-DT DHFR DHFR2 DHH-AS1 DHODH DHPS DHRS1 DHRS11 DHRS13
DHRS4-AS1 DHRS7 DHRS9 DHTKD1 DHX15 DHX16 DHX29 DHX30 DHX33 DHX35 DHX40 DHX8 DIAPH1 DIAPH1-AS1 DICER1 DICER1-AS1 DIDO1 DIO3 DIO3OS DIP2B DIPK2A DIRC3 DIS3L2 DISC1 DISP3
DKK2 DLC1 DLD DLEU2 DLG1 DLG3 DLG4 DLGAP1-AS3 DLGAP1-AS6 DLGAP4 DLL1 DLL3 DLX4 DLX6 DMAC2 DMAC2L DMAP1 DMPK DMTF1 DMTF1-AS1 DMTN DMWD DMXL2 DNAAF10 DNAAF19
DNAAF3 DNAAF9 DNAH10 DNAH11 DNAH2 DNAH5-AS1 DNAH7 DNAJA1 DNAJB1 DNAJB11 DNAJB12 DNAJB13 DNAJB14 DNAJB2 DNAJB4 DNAJB5 DNAJB5-DT DNAJB6 DNAJC11 DNAJC13 DNAJC19 DNAJC2 DNAJC25 DNAJC25-GNG10 DNAJC27
DNAJC27-AS1 DNAJC7 DNAJC8 DNASE2 DNER DNLZ DNM1 DNM2 DNMBP DNMT1 DNMT3B DNPEP DNPEP-AS1 DNPH1 DNTTIP2 DOC2A DOCK10 DOCK11 DOCK2 DOCK4 DOCK5 DOCK6 DOCK8 DOCK9 DOHH
DOK3 DOK7 DOLPP1 DOP1A DORIP1 DOT1L DPAGT1 DPCD DPF2 DPH6 DPH6-DT DPH7 DPM1 DPP3 DPP8 DPP9 DPY19L1 DPY19L4 DPYS DPYSL2 DPYSL3 DQX1 DR1 DRAM1 DRAP1
DRC1 DRC12 DRC3 DRC8 DRC9 DRG1 DRG2 DSCAML1 DSCR9 DSEL-AS1 DSN1 DST DSTN DSTYK DTD1 DTD2 DTL DTNA DTNB DTWD1 DTWD2 DTX3L DTX4 DTYMK DUS1L
DUS2 DUS4L DUSP1 DUSP10 DUSP11 DUSP12 DUSP13B DUSP14 DUSP16 DUSP2 DUSP22 DUSP23 DUSP4 DUSP5 DUSP6 DUSP8 DUT DUT-AS1 DVL1 DVL2 DXO DYNC1I2 DYNC1LI2 DYNC1LI2-DT DYNC2I2
DYNLL1 DYNLT2 DYNLT4 DYRK1A DYRK4 DYSF DZANK1 DZIP3 E2F3 E2F5 E2F6 EARS2 EBAG9 ECE1 ECE2 ECHS1 ECI1 ECI2-DT ECSIT ECT2 EDC3 EDC4 EDEM1 EDEM2 EDN1
EEA1 EEF1A1 EEF1A1P23 EEF1A2 EEF1B2 EEF1D EEF1E1 EEF1G EEF2 EEF2K EEFSEC EEIG1 EEIG2 EEPD1 EFCAB13 EFCAB14 EFCAB7 EFHD1 EFHD2 EFL1 EFNA1 EFNA3 EFNA4 EFNA4-EFNA3 EFNA5
EFNB1 EFTUD2 EGFLAM-AS5 EGLN2 EGOT EGR1 EGR2 EGR3 EHBP1 EHBP1L1 EHD1 EHD2 EHD3 EHD4 EHMT1 EHMT2 EI24 EID1 EID2B EIF1 EIF1AD EIF1B EIF2A EIF2AK3 EIF2AK3-DT
EIF2AK4 EIF2B1 EIF2B4 EIF2B5 EIF2D EIF2S3 EIF3A EIF3D EIF3E EIF3F EIF3G EIF3H EIF3I EIF3J EIF3J-DT EIF3L EIF4A1 EIF4A2 EIF4B EIF4E3 EIF4ENIF1 EIF4G2 EIF4G3 EIF5 EIF5A
EIF5A2 EIF5B EIF6 EIPR1 ELAC1 ELAC2 ELAPOR1 ELAVL1 ELAVL2 ELF1 ELF2 ELF4 ELK1 ELK4 ELL ELL3 ELMO1 ELMO2 ELMOD2 ELN ELN-AS1 ELOA-AS1 ELOB ELOVL1 ELP1
ELP2 ELP5 ELP6 EMB EMC1 EMC1-AS1 EMC4 EMC7 EMC9 EME1 EMID1 EMILIN2 EML2 EML3 EMP1 ENAH ENC1 ENDOV ENGASE ENKD1 ENO1 ENO1-AS1 ENO3 ENOPH1 ENOSF1
ENPP3 ENSA ENSG00000004866 ENSG00000064489 ENSG00000100101 ENSG00000105793 ENSG00000111671 ENSG00000111850 ENSG00000112541 ENSG00000115239 ENSG00000120709 ENSG00000124224 ENSG00000124593 ENSG00000126861 ENSG00000133961 ENSG00000136315 ENSG00000139323 ENSG00000141858 ENSG00000142539 ENSG00000144785 ENSG00000150526 ENSG00000151327 ENSG00000154874 ENSG00000156273 ENSG00000158169
ENSG00000159216 ENSG00000163156 ENSG00000163602 ENSG00000164053 ENSG00000166272 ENSG00000167774 ENSG00000168852 ENSG00000169084 ENSG00000169093 ENSG00000170919 ENSG00000171570 ENSG00000173366 ENSG00000174840 ENSG00000176124 ENSG00000176659 ENSG00000176700 ENSG00000177337 ENSG00000177418 ENSG00000177738 ENSG00000177822 ENSG00000178636 ENSG00000179038 ENSG00000179082 ENSG00000180071 ENSG00000181135
ENSG00000181222 ENSG00000182257 ENSG00000182621 ENSG00000183308 ENSG00000183674 ENSG00000184220 ENSG00000185168 ENSG00000186184 ENSG00000186301 ENSG00000186448 ENSG00000186854 ENSG00000187172 ENSG00000188002 ENSG00000188185 ENSG00000196295 ENSG00000196605 ENSG00000196741 ENSG00000196826 ENSG00000197536 ENSG00000197912 ENSG00000197943 ENSG00000198106 ENSG00000198211 ENSG00000200488 ENSG00000202360
ENSG00000203321 ENSG00000203497 ENSG00000203546 ENSG00000203706 ENSG00000203709 ENSG00000203761 ENSG00000203804 ENSG00000204055 ENSG00000204060 ENSG00000204709 ENSG00000204860 ENSG00000205464 ENSG00000205534 ENSG00000213060 ENSG00000213228 ENSG00000213888 ENSG00000213904 ENSG00000214106 ENSG00000214264 ENSG00000214265 ENSG00000214439 ENSG00000214900 ENSG00000215146 ENSG00000215154 ENSG00000215158
ENSG00000215177 ENSG00000215296 ENSG00000215440 ENSG00000215790 ENSG00000215878 ENSG00000216519 ENSG00000216621 ENSG00000217801 ENSG00000217825 ENSG00000217862 ENSG00000218180 ENSG00000218672 ENSG00000219993 ENSG00000220412 ENSG00000223398 ENSG00000223458 ENSG00000223473 ENSG00000223485 ENSG00000223503 ENSG00000223508 ENSG00000223509 ENSG00000223745 ENSG00000223768 ENSG00000223774 ENSG00000223847
ENSG00000224032 ENSG00000224043 ENSG00000224086 ENSG00000224157 ENSG00000224311 ENSG00000224321 ENSG00000224366 ENSG00000224367 ENSG00000224418 ENSG00000224467 ENSG00000224579 ENSG00000224786 ENSG00000225336 ENSG00000225407 ENSG00000225422 ENSG00000225506 ENSG00000225511 ENSG00000225513 ENSG00000225727 ENSG00000225760 ENSG00000225914 ENSG00000225969 ENSG00000225979 ENSG00000225981 ENSG00000226067
ENSG00000226200 ENSG00000226239 ENSG00000226435 ENSG00000226570 ENSG00000226604 ENSG00000226659 ENSG00000226803 ENSG00000226819 ENSG00000226840 ENSG00000226864 ENSG00000226886 ENSG00000226912 ENSG00000226954 ENSG00000226968 ENSG00000227014 ENSG00000227028 ENSG00000227036 ENSG00000227248 ENSG00000227436 ENSG00000227438 ENSG00000227540 ENSG00000227589 ENSG00000227790 ENSG00000227946 ENSG00000227959
ENSG00000228144 ENSG00000228175 ENSG00000228242 ENSG00000228274 ENSG00000228288 ENSG00000228293 ENSG00000228323 ENSG00000228327 ENSG00000228350 ENSG00000228393 ENSG00000228404 ENSG00000228432 ENSG00000228512 ENSG00000228624 ENSG00000228839 ENSG00000228917 ENSG00000228956 ENSG00000229167 ENSG00000229228 ENSG00000229291 ENSG00000229388 ENSG00000229498 ENSG00000229539 ENSG00000229582 ENSG00000229647
ENSG00000229766 ENSG00000229792 ENSG00000229862 ENSG00000229922 ENSG00000229931 ENSG00000229947 ENSG00000229970 ENSG00000230385 ENSG00000230438 ENSG00000230530 ENSG00000230641 ENSG00000230658 ENSG00000230731 ENSG00000230832 ENSG00000230866 ENSG00000230955 ENSG00000231027 ENSG00000231154 ENSG00000231170 ENSG00000231188 ENSG00000231265 ENSG00000231547 ENSG00000231711 ENSG00000231770 ENSG00000231808
ENSG00000231991 ENSG00000232065 ENSG00000232098 ENSG00000232104 ENSG00000232202 ENSG00000232298 ENSG00000232342 ENSG00000232412 ENSG00000232431 ENSG00000232486 ENSG00000232504 ENSG00000232546 ENSG00000232788 ENSG00000232909 ENSG00000233038 ENSG00000233081 ENSG00000233117 ENSG00000233292 ENSG00000233396 ENSG00000233509 ENSG00000233529 ENSG00000233547 ENSG00000233613 ENSG00000233695 ENSG00000233720
ENSG00000233797 ENSG00000233825 ENSG00000233858 ENSG00000233937 ENSG00000233975 ENSG00000234076 ENSG00000234233 ENSG00000234311 ENSG00000234350 ENSG00000234571 ENSG00000234636 ENSG00000234784 ENSG00000234816 ENSG00000235021 ENSG00000235035 ENSG00000235058 ENSG00000235115 ENSG00000235151 ENSG00000235159 ENSG00000235214 ENSG00000235237 ENSG00000235243 ENSG00000235297 ENSG00000235354 ENSG00000235420
ENSG00000235501 ENSG00000235734 ENSG00000235790 ENSG00000235944 ENSG00000235988 ENSG00000236021 ENSG00000236153 ENSG00000236200 ENSG00000236269 ENSG00000236307 ENSG00000236318 ENSG00000236333 ENSG00000236352 ENSG00000236527 ENSG00000236591 ENSG00000236751 ENSG00000237092 ENSG00000237126 ENSG00000237158 ENSG00000237166 ENSG00000237193 ENSG00000237298 ENSG00000237352 ENSG00000237557 ENSG00000237753
ENSG00000237879 ENSG00000237945 ENSG00000237980 ENSG00000238123 ENSG00000238132 ENSG00000238164 ENSG00000238166 ENSG00000238221 ENSG00000238266 ENSG00000238279 ENSG00000238290 ENSG00000238344 ENSG00000239332 ENSG00000239899 ENSG00000239944 ENSG00000239969 ENSG00000240063 ENSG00000240875 ENSG00000241146 ENSG00000241721 ENSG00000241990 ENSG00000242073 ENSG00000242162 ENSG00000242262 ENSG00000242444
ENSG00000243024 ENSG00000243766 ENSG00000244036 ENSG00000244167 ENSG00000244239 ENSG00000244283 ENSG00000244301 ENSG00000244513 ENSG00000244573 ENSG00000244619 ENSG00000244668 ENSG00000244879 ENSG00000245322 ENSG00000245330 ENSG00000245526 ENSG00000245552 ENSG00000245694 ENSG00000245910 ENSG00000245958 ENSG00000246250 ENSG00000246263 ENSG00000246560 ENSG00000246889 ENSG00000247199 ENSG00000247324
ENSG00000247699 ENSG00000247735 ENSG00000248092 ENSG00000248161 ENSG00000248235 ENSG00000248275 ENSG00000248288 ENSG00000248334 ENSG00000248444 ENSG00000248503 ENSG00000248538 ENSG00000248652 ENSG00000248846 ENSG00000248925 ENSG00000248993 ENSG00000249189 ENSG00000249216 ENSG00000249240 ENSG00000249372 ENSG00000249572 ENSG00000249679 ENSG00000249738 ENSG00000249740 ENSG00000249881 ENSG00000249898
ENSG00000250061 ENSG00000250115 ENSG00000250195 ENSG00000250222 ENSG00000250264 ENSG00000250299 ENSG00000250362 ENSG00000250508 ENSG00000250634 ENSG00000250727 ENSG00000250762 ENSG00000250770 ENSG00000250906 ENSG00000250914 ENSG00000250938 ENSG00000251003 ENSG00000251079 ENSG00000251131 ENSG00000251151 ENSG00000251161 ENSG00000251298 ENSG00000251317 ENSG00000251357 ENSG00000251396 ENSG00000251516
ENSG00000251535 ENSG00000251537 ENSG00000251604 ENSG00000251682 ENSG00000252011 ENSG00000252211 ENSG00000252284 ENSG00000253173 ENSG00000253227 ENSG00000253234 ENSG00000253320 ENSG00000253395 ENSG00000253445 ENSG00000253455 ENSG00000253535 ENSG00000253549 ENSG00000253603 ENSG00000253669 ENSG00000253695 ENSG00000253698 ENSG00000253712 ENSG00000253720 ENSG00000253771 ENSG00000253819 ENSG00000253882
